# mesoderm

Organism: Homo sapiens
Source: TISSUES (Jensen lab), knowledge channel; confidence from 1 to 5
Aspect: BrendaTissueOBO

Middle of the three germ layers, gives rise to the musculoskeletal, blood, vascular and urinogenital systems, to connective tissue (including that of dermis) and contributes to some glands.

Genes annotated directly (1):
- C11orf68 (chromosome 11 open reading frame 68): confidence 4, UniProtKB-RC

Identifier: BTO:0000839
Parent terms: is a germ layer
Child terms with annotated genes: mesenchyme (1)
